Therapeutic Target Database, clinical trial target

Drugs by highest clinical status
Phase 2: CER-001 (modulator); CSL-112 (modulator)
Phase 1: CER-522 (modulator); MDCO-216 (modulator)
Discontinued in Phase 2: CRD-5 (stimulator)
Discontinued in Phase 1: APP-018 (modulator)
Terminated: AMT-050 (modulator); LSI-518P (modulator)

Function: As part of the SPAP complex, activates spermatozoa motility. Participates in the reverse transport of cholesterol from tissues to the liver for excretion by promoting cholesterol efflux from tissues and by acting as a cofactor for the lecithin cholesterol acyltransferase (LCAT).
Class: Apolipoprotein
Synonyms: Truncated apolipoprotein AI; Apolipoprotein A1; ApoAI; ApoA-I; Apo-AI
Gene: APOA1
Target: Apolipoprotein A-I (APOA1)
